ZNF24 (zinc finger protein 24)
Homo sapiens, ChEA3 tissue library, other lower GI

Content: genes co-expressed with the factor in samples of this tissue

Co-expressed genes (300):
LEMD3 ZBTB41 PTAR1 UBA6 ZDHHC17 DCUN1D1 PPP4R3B SMARCAD1 ZNF770 BCLAF1 MBTD1 GABPA ZBTB33 SLC25A40 AGL MANEA MARCHF7 MYSM1 TASOR FBXO11 CMTR2 FAR1 RANBP6 APPL1 ELMOD2
BIRC2 G3BP1 FMR1 RCHY1 CASD1 RBM27 SLC25A46 MAP3K2 CPNE3 AGPS IREB2 FAM76B SNX14 SMAD4 TRAPPC13 STAG2 SLC25A36 CPSF6 CHIC1 FBXO3 CGGBP1 UBA5 LTN1 NAA30 ZNF654
XPO1 RBAK UHMK1 IMPACT PCMTD1 NUFIP2 SPAST PTBP3 HS2ST1 LRRC40 GPBP1 YOD1 SMIM13 NUP54 TMEM123 GNPDA2 MTX3 WDR36 RBM26 CCNJ NEDD1 RPE KLHL28 RNF139 RB1
CNOT6 MIER1 GTF2A1 TMEM168 ZNF354C IPO7 TTC14 ZNF12 FUBP1 FBXO30 CAPN7 SRSF10 SCOC RNF138 IQCB1 ZBTB11 DNAJB14 SMARCA5 PAN3 ZBTB6 INTS6L FAM8A1 TRIM23 ARL5B YTHDC2
CARNMT1 DCUN1D4 DCK ETNK1 PDIK1L PPM1A ETAA1 FNBP1L BRWD3 ZNF181 EPM2AIP1 TRUB1 TAS2R20 ZNF33A YES1 TIGD7 PPP1CB C2CD5 LARP4 LNPEP ZBTB26 POLI DCAF17 FBXL3 SRP9
DDX6 CBFB STXBP3 ZNF655 INTS2 ARPP19 ZNF92 SFPQ PRPF39 DCLRE1A BMI1 ATAD1 STAM2 SOCS4 NUP58 NHLRC2 NRAS HAUS6 RCOR3 PCMTD2 SYNCRIP BRAF BNIP2 GPR180 SRSF1
ZNF17 ZMYM1 UBE3A UBXN7 TRMT1L ZNF780B CD46 ZBTB44 ZNF146 UBE2D3 LYSMD3 GXYLT1 SCYL2 ZFP62 HECTD2 SIRT1 EFCAB7 PURB TBCEL DPP8 PJA2 TRAPPC6B CREBZF ERGIC2 ITCH
ZBTB1 AZIN1 ZNF117 EXOC5 DDHD2 TMED7 SNX13 TIA1 FBXO28 CEP85L FPGT AP1S2 TAF5 VPS54 ABHD13 POT1 SLC30A9 USP33 TENT2 DDX17 MIB1 TOP2B SAMTOR PHF10 PLEKHF2
NUDT21 TMTC3 TNPO1 TNKS2 SLC35A5 NHLRC3 NXT2 TLK1 BROX RABGGTB CEPT1 MIS12 SOS1 DDX3X CNOT6L BBS10 TMEM106B LAMTOR3 FGFR1OP2 PUM2 UBA3 RAP2A FOXN2 CLK4 MSL2
HNRNPU ALG6 MICU2 ZFP1 MINDY3 GPD2 CCNC COPS2 IPO11 CHML LANCL1 AKAP11 MFN1 DMTF1 TRIM33 ZNF326 MAP3K7 ATF2 THOC1 PRKAR1A TWF1 GTF2H2C_2 FHIP2A G2E3 ABCE1
CHUK CERT1 USP1 RPRD1A SF3B1 RASA2 ZNF624 STRN KLHL9 OSBPL8 WDR26 STT3B SP3 TUBE1 GUF1 NMD3 HNRNPLL DHX15 RMP64 EXOC8 USO1 ZNF207 ZNF300 PTBP2 FEM1B
PIK3C2A PAIP1 LMBRD2 ADAM10 ZNF25 TMEM33 USPL1 TBK1 LATS1 ALG10B TBC1D15 BTBD1 FAM199X ACAP2 ANKRD13C QKI SMC6 PDCD6IP ZHX1 YWHAZ PRPF40A GOLT1B TMED8 TMX3 ZNF510
